Organism: Homo sapiens
Source: miEAA, NPInter mature

microRNAs (1):
hsa-miR-193b-3p

microRNA set: CCBL1
